Organism: Xenopus laevis
Source: Gene Ontology annotations
Aspect: cellular component
Evidence codes: IEA electronic annotation; ISS sequence or structural similarity

Genes annotated directly (5):
- tmem11.S (transmembrane protein 11 S homeolog): located in, IEA; ISS
- smdt1.S (single-pass membrane protein with aspartate-rich tail 1 S homeolog): is active in, ISS | located in, ISS; IEA
- aifm3.L (AIF family member 3 L homeolog): located in, ISS PMID:15764604
- tmem11.L (transmembrane protein 11 L homeolog): located in, IEA; ISS
- slc25a42.S (solute carrier family 25 member 42 S homeolog): is active in, ISS | located in, IEA

Genes annotated directly: located in, IEA (345):
abcb7.L, abcb8.L, acad9.S, acadvl.L, afg3l1.S, afg3l2.L, agk.L, aifm1.L, alas1.L, alas1.S, alas2.L, alas2.S, ambp.L, apoo.L, apool.L, aqp8.L, aqp8.S, atad3a.L, atad3a.S, atp5f1a.L, atp5f1a.S, atp5f1b.S, atp5f1c.L, atp5f1c.S, atp5f1d.L,
atp5f1d.S, atp5mf.L, atp5mf.S, atp5pb.L, atp5pb.S, atp5pd.L, atp5pd.S, atp5pf.L, atp5pf.S, atp5po.L, atp5po.S, atpaf2.L, atpaf2.S, bcs1l.L, bdh1a.L, chchd3.L, chchd3.S, ckmt1b.L, ckmt1b.S, coa3.L, coa8.L, coq10a.L, coq10a.S, coq10b.L, coq2.L,
coq3.L, coq4.L, coq5.L, coq6.L, coq6.S, coq7.L, cox11.L, cox16.L, cox20.L, cox4i1.S, cox4i2.L, cox4i2.S, cox5a.L, cox5a.S, cox5b.2.L, cox5b.L, cox5b.S, cox6a1.L, cox6a1.S, cox6a2.L, cox6c.L, cox6c.S, cox7a2.L, cox7a2.S, cox7a2l.L,
cox7b.L, cox7b.S, cox7c.L, cox7c.S, coxfa4.L, coxfa4.S, cpt2.L, cpt2.S, crata.L, crls1.S, cyc1.L, cyc1.S, cyp11a1.S, dhodh.L, dnajc15.L, dnajc19.L, dnajc30.L, dusp14.L, dusp14.S, dusp18.L, eral1.L, etfdh.L, exog.L, fech.S, flvcr1.L,
flvcr1.S, fpgs.S, gatm.L, gatm.S, gpd2.L, guf1.L, hadha.L, hadha.S, hadhb.L, hadhb.S, hccs.L, hccs.S, immp1l.L, immp1l.S, immp2l.L, immt.L, immt.S, kcnk16.L, letm1.L, letm1.S, letm2.L, letm2.S, letmd1.L, mcu.L, mcu.S,
mcub.L, mcub.S, micos10.L, micos10.S, micu1.S, micu2.L, micu2.S, micu3.L, mpc1.S, mpc2.S, mpv17.L, mrpl1.L, mrpl1.S, mrpl11.L, mrpl11.S, mrpl12.L, mrpl14.L, mrpl16.S, mrpl18.L, mrpl2.L, mrpl27.L, mrpl3.L, mrpl3.S, mrpl30.S, mrpl38.L,
mrpl4.L, mrpl43.L, mrpl46.L, mrpl46.S, mrpl48.S, mrpl58.L, mrpl58.S, mrps11.L, mrps16.L, mrps17.L, mrps18a.L, mrps18c.L, mrps18c.S, mrps2.L, mrps2.S, mrps25.L, mrps25.S, mrps27.L, mrps5.L, mrps6.S, mrps7.L, mrps9.L, mrs2.L, mtg1.L, myoc.L,
myoc.S, ndufa1.L, ndufa1.S, ndufa11.L, ndufa11.S, ndufa12.S, ndufa13.L, ndufa2.L, ndufa3.L, ndufa3.S, ndufa5.L, ndufa5.S, ndufa6.L, ndufa6.S, ndufa7.L, ndufa7.S, ndufa8.L, ndufa8.S, ndufaf3.L, ndufaf6.L, ndufb1.L, ndufb1.S, ndufb10.S, ndufb2.S, ndufb3.L,
ndufb3.S, ndufb4.L, ndufb4.S, ndufb5.L, ndufb6.L, ndufb6.S, ndufb7.L, ndufb7.S, ndufb8.L, ndufb8.S, ndufb9.L, ndufb9.S, ndufc2.S, ndufs1.L, ndufs1.S, ndufs2.L, ndufs2.S, ndufs4.L, ndufs4.S, ndufs5.L, ndufs6.L, ndufs6.S, ndufv1.L, ndufv2.L, nnt.L,
nnt.S, opa1.L, opa1.S, oxa1l.L, pam16.L, pam16.S, parl.L, phb1.L, phb1.S, phb2.L, phb2.S, pisd.L, pisd.S, pisdl.L, pmpca.L, pmpca.S, ppox.L, rcc1l.L, romo1.L, rps3.L, rps3.S, sat2.L, sco1.L, sco2.S, sdhb.L,
slc25a10.L, slc25a12.L, slc25a13.L, slc25a13.S, slc25a16.L, slc25a16.S, slc25a21.L, slc25a22.S, slc25a22l.L, slc25a22l.S, slc25a23.L, slc25a24.L, slc25a24.S, slc25a25.L, slc25a25.S, slc25a27.L, slc25a28.L, slc25a28.S, slc25a29.L, slc25a29.S, slc25a3.L, slc25a3.S, slc25a30.L, slc25a30.S, slc25a32.L,
slc25a34.L, slc25a36.L, slc25a36.S, slc25a37.L, slc25a37.S, slc25a39.L, slc25a4.L, slc25a4.S, slc25a40.L, slc25a42.L, slc25a43.L, slc25a45.L, slc25a45.S, slc25a47.L, slc25a48.L, slc25a5.L, slc25a5.S, slc25a51.L, slc25a51.S, slc25a53.L, slc30a2.L, slc30a2.S, smdt1.L, spg7.L, stoml2.L,
surf1.L, tafazzin.L, them4.L, timm10.L, timm10.S, timm10b.S, timm13.L, timm13.S, timm17a.L, timm17a.S, timm17b.S, timm21.S, timm22.S, timm23.L, timm44.S, timm50.L, timm50.S, timm8a.L, timm8b.L, timm8b.S, timm9.L, tmem186.L, tmem242.S, trap1.L, trap1.S,
twnk.L, ucp1.L, ucp1.S, ucp2.L, ucp2.S, uqcc3.S, uqcc6.L, uqcr10.S, uqcrb.L, uqcrb.S, uqcrc1.L, uqcrc2.L, uqcrc2.S, uqcrfs1.L, uqcrfs1.S, uqcrh.L, uqcrh.S, uqcrq.S, XB5913757.L, XB5913757.S

Genes annotated directly: located in, ISS; IEA (16):
agk.S, chchd6.L, chchd6.S, cibar1.L, cibar1.S, fech.L, foxred1.L, sdha.L, sdha.S, sdhb.S, sdhd.L, sdhd.S, slc25a26.L, tmem177.L, uqcc1.S, uqcc3.L

Further genes annotated to more specific terms (6):
- atpsckmt.S (ATP synthase c subunit lysine N-methyltransferase S homeolog)
- pdss1.L (decaprenyl diphosphate synthase subunit 1 L homeolog)
- pdss1.S (decaprenyl diphosphate synthase subunit 1 S homeolog)
- timm21.L
- timm29.L
- timm29.S

GO term: mitochondrial inner membrane
The inner, i.e. lumen-facing, lipid bilayer of the mitochondrial envelope. It is highly folded to form cristae.
Identifier: GO:0005743
Synonyms: inner mitochondrial membrane; inner mitochondrion membrane; mitochondrion inner membrane
Parent terms: is a organelle inner membrane; is a mitochondrial membrane
Child terms with annotated genes: mitochondrial crista (1); extrinsic component of mitochondrial inner membrane (6); inner mitochondrial membrane protein complex (27)
